GO term: CHRAC
Species: Dictyostelium discoideum
Database: Gene Ontology annotations
Description: An ISWI complex that contains an ATPase subunit of the ISWI family (SNF2H in mammals, Isw2 in S. cerevisiae), an ACF1 homolog, and additional small histone fold subunits (generally two of these, but Xenopus has only one and some additional non-conserved subunits). CHRAC plays roles in the regulation of RNA polymerase II transcription and in DNA replication and repair.
Identifier: GO:0008623
Synonyms: chromatin accessibility complex
Parent terms: is a ISWI-type complex
Aspect: cellular component
Evidence codes: IBA biological aspect of ancestor

Genes annotated directly (3):
- ybl1 (DNA polymerase epsilon p17 subunit 3): part of, IBA
- DDB_G0282711 (PHD zinc finger-containing protein): part of, IBA
- DDB_G0272740 (hypothetical protein): part of, IBA
